# meiotic spindle pole

Organism: Mus musculus
Source: Gene Ontology annotations
Aspect: cellular component
Evidence codes: IBA biological aspect of ancestor; IDA direct assay

Either of the ends of a meiotic spindle, a spindle that forms as part of meiosis, where spindle microtubules are organized; usually contains a microtubule organizing center and accessory molecules, spindle microtubules and astral microtubules.

Genes annotated directly (2):
- Cntrl (centriolin): located in, IDA (part of primary oocyte; existence starts and ends during meiotic metaphase I) PMID:28075662; IDA (part of secondary oocyte; existence starts and ends during meiotic metaphase II) PMID:28075662
- Kash5 (KASH domain containing 5): is active in, IBA | located in, IDA PMID:26842404

Identifier: GO:0090619
Parent terms: is a spindle pole; part of meiotic spindle
